Organism: Caenorhabditis elegans
Source: WormEnrichr library GO Biological Process AutoRIF Predicted zscore
Set type: genes predicted for the term from their co-expression with genes already linked to it

Genes (200):
hda-4, F57G12.1, spv-1, kin-29, T28B11.1, DH11.5, let-60, sipa-1, F53A10.2, unc-16, dmsr-1, ugt-50, ckk-1, let-526, nhr-45, pac-1, daf-19, nhr-49, csnk-1, kin-2, T28B8.1, atgp-1, nlf-1, F33G12.6, unc-94,
M163.1, sdpn-1, pitp-1, zip-2, Y43E12A.2, sma-9, W03G11.4, F57A8.1, C02B10.3, inx-5, T13H5.1, Y43F8C.3, ZC190.4, nhr-3, cnb-1, inx-1, smp-1, dep-1, abts-3, unc-1, his-71, T23B3.2, ldb-1, jph-1, unc-103,
gpb-1, tax-6, hlh-30, F53C3.4, Y102A11A.2, R05G6.10, mvk-1, K05F1.6, ncl-1, gar-3, Y54G2A.26, ptp-1, vab-3, F20C5.6, unc-14, exc-7, F28C1.3, ttbk-7, K10C3.4, lin-59, Y82E9BR.14, tmem-184, unc-49, lin-33, daf-5,
R04E5.8, sad-1, K02A6.3, F32B5.6, F54E4.3, zfh-2, scd-1, sqst-1, mdl-1, nhr-19, sek-1, pros-1, pqm-1, T06F4.1, unc-53, Y54G2A.11, mab-31, ftt-2, F58D5.5, ptp-3, klc-2, sem-4, dlk-1, acy-3, pes-4,
rfip-1, clip-1, C13E3.1, dmd-6, C17H11.6, lron-3, nfki-1, aex-3, pmk-3, nep-26, dyc-1, unc-83, unc-129, T19C3.4, kin-1, ccch-1, unc-96, saeg-1, rgs-6, efn-2, unc-73, F26F12.3, egl-44, rcan-1, T12A7.2,
rab-11.1, apl-1, acy-1, fbxl-1, nhr-1, frm-7, ras-1, mnk-1, rsbp-1, F56D5.4, nhr-14, ZC443.3, pqn-18, F07C6.4, mdt-15, plc-1, egl-30, camt-1, lit-1, frm-3, eat-16, nhr-88, ifbp-1, ceh-48, akap-1,
gei-15, zip-9, elt-6, tpa-1, F43B10.1, nex-4, rbf-1, jmjd-3.1, svh-5, iff-2, vhp-1, lpin-1, miz-1, unc-115, pkc-1, C11E4.6, R06C1.6, rga-5, fos-1, soc-2, zfp-1, K09F5.6, pha-4, asd-2, W06H8.6,
syx-2, cpna-5, pde-4, mef-2, somi-1, rgs-1, magu-2, unc-43, sup-12, M02E1.1, dnj-20, hif-1, dhcr-7, elt-3, dmd-7, pmpl-1, F41C3.8, H10E21.5, T14B1.1, F28E10.1, T28D6.4, F14B8.6, sup-37, dsh-1, bam-2

Set: negative regulation of defense response (GO:0031348)
